Disease: myocarditis
Species: Mus musculus
Database: Rat Genome Database disease ontology annotations
Description: An extrinsic cardiomyopathy that is characterized as an inflammation of the heart muscle.
Identifier: DOID:820
Synonyms: Carditis; Myocardial Inflammation; Myocarditides
Parent terms: is a cardiomyopathy; is a extrinsic cardiomyopathy
Child terms with annotated genes: neonatal nephrocutaneous inflammatory syndrome (1); neonatal inflammatory skin and bowel disease 1 (1); autoimmune myocarditis (31); acute myocarditis (4); rheumatic myocarditis (4); Viral Myocarditis (27); Eosinophilic Myocarditis (2); Lymphocytic Myocarditis (2)
Evidence codes: EXP inferred from experiment; IAGP association of genotype and phenotype; IDA direct assay; IEP expression pattern; IGI genetic interaction; IMP mutant phenotype; ISO sequence orthology

Genes annotated directly (72):
- Ace (angiotensin I converting enzyme): treatment, ISO PMID:24709159
- Adipoq (adiponectin, C1Q and collagen domain containing): IMP PMID:21278397
- Adrb2 (adrenergic receptor, beta 2): ISO PMID:16908771
- Bag3 (BCL2-associated athanogene 3): ISO from ClinVar PMID:21353195
- Calca (calcitonin/calcitonin-related polypeptide, alpha): IMP PMID:15583078
- Cast (calpastatin): ISO from CTD PMID:34365571
- Ccl2 (C-C motif chemokine ligand 2): severity, ISO PMID:11472393
- Ccl7 (C-C motif chemokine ligand 7): IGI PMID:21986287
- Cd1d1 (CD1d1 antigen): susceptibility, IMP PMID:20121405 | treatment, IDA PMID:21050191
- Cd27 (CD27 antigen): ISO from CTD PMID:12031769
- Cd70 (CD70 antigen): ISO from CTD PMID:12031769
- Ciita (class II transactivator): IMP PMID:15808836
- Cma1 (chymase 1, mast cell): IEP PMID:14578624
- Col1a1 (collagen, type I, alpha 1): treatment, IDA PMID:19246678
- Col5a2 (collagen, type V, alpha 2): ISO from ClinVar PMID:25741868
- Crp (C-reactive protein, pentraxin-related): ISO from CTD PMID:20361910
- Ctla4 (cytotoxic T-lymphocyte-associated protein 4): ISO PMID:16198253
- Cx3cl1 (C-X3-C motif chemokine ligand 1): ISO PMID:16018993
- Cxcl10 (C-X-C motif chemokine ligand 10): ISO PMID:15322218
- Cxcr3 (C-X-C motif chemokine receptor 3): ISO PMID:15322218
- Cyp11b2 (cytochrome P450, family 11, subfamily b, polypeptide 2): ISO PMID:18154949
- Dmd (dystrophin, muscular dystrophy): IMP PMID:15917272; ISO from ClinVar PMID:16770791
- Dnm1l (dynamin 1-like): ISO from CTD PMID:34365571
- Dot1l (DOT1 like histone lysine methyltransferase): ISO from ClinVar PMID:37827158
- Dsp (desmoplakin): ISO from ClinVar PMID:20716751
- Gja1 (gap junction protein, alpha 1): ISO PMID:12619876
- H2-Ab1 (histocompatibility 2, class II antigen A, beta 1): ISO PMID:19127454
- Hamp (hepcidin antimicrobial peptide): ISO PMID:19615879
- Icam1 (intercellular adhesion molecule 1): IMP PMID:22268115; ISO PMID:9556870
- Icos (inducible T cell co-stimulator): ISO PMID:12829180
- Il10 (interleukin 10): ISO PMID:17042978 | treatment, IDA PMID:21333491
- Il17a (interleukin 17A): ISO PMID:18441464
- Il22 (interleukin 22): ISO PMID:16951323
- Il6 (interleukin 6): ISO from CTD PMID:25396421
- Irak1 (interleukin-1 receptor-associated kinase 1): IMP PMID:12860565
- Irf5 (interferon regulatory factor 5): treatment, IEP PMID:31279856
- Itgb2 (integrin beta 2): ISO PMID:9556870
- Lcn2 (lipocalin 2): ISO PMID:20057160
- Lmna (lamin A): ISO from ClinVar PMID:24033266
- Mif (macrophage migration inhibitory factor (glycosylation-inhibiting factor)): ISO PMID:15276025 | onset, ISO PMID:15276025
- Mmp12 (matrix metallopeptidase 12): IDA PMID:16533694
- Mmp2 (matrix metallopeptidase 2): IDA PMID:16533694
- Mmp9 (matrix metallopeptidase 9): IDA PMID:16533694
- Myh6 (myosin, heavy polypeptide 6, cardiac muscle, alpha): ISO from CTD PMID:31078745
- n-TUtca2 (nuclear encoded tRNA selenocysteine 2 (anticodon TCA)): EXP from CTD PMID:17142041
- Pdcd1 (programmed cell death 1): IMP PMID:21357717
- Pik3cg (phosphatidylinositol-4,5-bisphosphate 3-kinase catalytic subunit gamma): IMP PMID:20028656
- Prf1 (perforin 1 (pore forming protein)): IEP PMID:21993400
- Ptger4 (prostaglandin E receptor 4 (subtype EP4)): resistance, ISO PMID:21383594
- Ptgs2 (prostaglandin-endoperoxide synthase 2): IAGP PMID:16107267
- Raf1 (Raf1 proto-oncogene, serine/threonine kinase): ISO from ClinVar PMID:17603482
- Ripk1 (receptor (TNFRSF)-interacting serine-threonine kinase 1): ISO from ClinVar PMID:25741868
- S100a8 (S100 calcium binding protein A8 (calgranulin A)): ISO PMID:19151078
- S100a9 (S100 calcium binding protein A9 (calgranulin B)): ISO PMID:19151078
- Sele (selectin, endothelial cell): IMP PMID:22268115
- Slc22a3 (solute carrier family 22 (organic cation transporter), member 3): ISO from CTD PMID:21641380
- Slc22a4 (solute carrier family 22 (organic cation transporter), member 4): ISO from CTD PMID:21641380
- Slc22a5 (solute carrier family 22 (organic cation transporter), member 5): ISO from CTD PMID:21641380
- Spp1 (secreted phosphoprotein 1): ISO PMID:16679731
- Stat6 (signal transducer and activator of transcription 6): ISO PMID:22134058
- Tnf (tumor necrosis factor): ISO from CTD PMID:18627770
- Tnfrsf11a (tumor necrosis factor receptor superfamily, member 11a, NFKB activator): ISO PMID:18417124
- Tnfrsf11b (tumor necrosis factor receptor superfamily, member 11b (osteoprotegerin)): ISO PMID:18417124
- Tnfrsf4 (tumor necrosis factor receptor superfamily, member 4): ISO from CTD PMID:12031769
- Tnfrsf8 (tumor necrosis factor receptor superfamily, member 8): ISO from CTD PMID:12031769
- Tnfrsf9 (tumor necrosis factor receptor superfamily, member 9): ISO from CTD PMID:12031769
- Tnfsf11 (tumor necrosis factor (ligand) superfamily, member 11): ISO PMID:18417124
- Tnfsf4 (tumor necrosis factor (ligand) superfamily, member 4): ISO from CTD PMID:12031769
- Tnfsf8 (tumor necrosis factor (ligand) superfamily, member 8): ISO from CTD PMID:11745696
- Tnfsf9 (tumor necrosis factor (ligand) superfamily, member 9): ISO from CTD PMID:11745696
- Tnni3 (troponin I, cardiac 3): ISO from ClinVar PMID:11735257
- Txn1 (thioredoxin 1): ISO PMID:12870673

Shown not to apply (1):
- Il21r (interleukin 21 receptor): no association, IMP PMID:18546146

Further genes annotated to more specific terms (49):
Adam17, Adar, Ager, Camp, Casp3, Casp8, Casp9, Cav1, Cav2, Cd274, Cd28, Cd40, Cd40lg, Cd55, Cd80, Cd86, Cd8a, Egfr, F3, Fgl2, Foxp3, Grk2, Gsn, H2-Aa, Hmgb1,
Hspa5, Ido1, Ifnb1, Ifng, Il13, Il1rn, Il21, Il33, Kcna5, Mir146b, Mir21a, Nrg1, Plau, Pparg, Ppia, Prkaa2, Reg3b, Rorc, Rps6, Sirt1, Srebf1, Srf, Vcam1, Zc3h12a
